Compound: CYPROTERONE ACETATE
Species: Homo sapiens
Database: Probes & Drugs

Targets (12):
- ADORA1 (adenosine A1 receptor): biochemical pActivity 8.6
- ADORA2A (adenosine A2a receptor): biochemical pActivity 6.34
- ADORA2B (adenosine A2b receptor): biochemical pActivity 6.34
- AR (androgen receptor): antagonist; biochemical pActivity 7.85; cellular pActivity 7.74; drug target
- CHRM2 (cholinergic receptor muscarinic 2): biochemical pActivity 5.04
- CYP3A4 (cytochrome P450 family 3 subfamily A member 4): biochemical pActivity 5.6
- LMNA (lamin A/C): biochemical pActivity 4.7
- NR3C1 (nuclear receptor subfamily 3 group C member 1): biochemical pActivity 7.32; cellular pActivity 6.82
- OPRM1 (opioid receptor mu 1): cellular pActivity 5.86
- PGR (progesterone receptor): biochemical pActivity 7.87
- RORC (RAR related orphan receptor C): biochemical pActivity 5.85
- TSHR (thyroid stimulating hormone receptor): biochemical pActivity 4.4
